Organism: Homo sapiens
Source: DSigDB
Evidence: kinase inhibitor profiling, MRC panel

Targets (4):
- GSK3B (glycogen synthase kinase 3 beta): 4.0% of control activity at 10.00uM; 5.0% of control activity at 2.00uM
- MAPK15 (mitogen-activated protein kinase 15): 13.0% of control activity at 10.00uM
- STK3 (serine/threonine kinase 3): 14.0% of control activity at 10.00uM
- TBK1 (TANK binding kinase 1): 12.0% of control activity at 10.00uM

Compound: SB-415286
